distal arthrogryposis type 2A
Rattus norvegicus, Alliance of Genome Resources disease annotations

A Freeman-Sheldon syndrome that has material basis in heterozygous mutation in the MYH3 gene on chromosome 17p13.1.

Identifier: DOID:0111605
Synonyms: DA2A; distal arthrogryposis type 2A (Freeman-Sheldon)
Parent terms: is a autosomal dominant disease; is a Freeman-Sheldon syndrome
Evidence codes: IEA electronic annotation

Associated genes (7):
- Myh3 (myosin heavy chain 3): implicated via orthology, IEA based on MYH3 (Hsa), Mhc (Dme)
- Myh15 (myosin, heavy chain 15): implicated via orthology, IEA based on Mhc (Dme)
- Myh13 (myosin heavy chain 13): implicated via orthology, IEA based on Mhc (Dme)
- Myh4 (myosin heavy chain 4): implicated via orthology, IEA based on Mhc (Dme)
- Myh7 (myosin heavy chain 7): implicated via orthology, IEA based on Mhc (Dme)
- Myh7b (myosin heavy chain 7B): implicated via orthology, IEA based on Mhc (Dme)
- Myh6 (myosin heavy chain 6): implicated via orthology, IEA based on Mhc (Dme)
